Organism: Mus musculus
Source: Enrichr library MGI Mammalian Phenotype Level 4 2024
Set type: genes associated with a phenotype
Resource: http://www.informatics.jax.org/

Genes (61):
Baz1b Brca1 Brca2 Brip1 Brme1 C1ORF146 Cep63 Cpap Cul4a E2f1 Exo1 Fancb Fen1 Figla Ggn Hat1 Hnrnpr Hormad1 Hsf2bp Il33 Rif1 Ip6k2 Kash5 Lhx8 Lmna
M1ap Mad2l2 Mcm8 Mdc1 Meiob Meioc MORC2 Mybl1 Ndrg3 Pml Pnkp Pold3 PRDM7 Rad21l Rec114 Rec8 Scai Setx Sod2 Spast Spata22 Spdya Spo11 Stag3 Stip1
Syce1 Tdrkh Tet1 Tex15 THUMPD3-AS1 Trip13 Trp53bp1 Ube2b Xrcc5 Zcwpw1 Zfp541

Set: Abnormal Double-Strand DNA Break Repair MP:0010948
